Lhx3
Mus musculus (genes given as human orthologs), Harmonizome dataset JASPAR Predicted Mouse Transcription Factor Targets 2025

LIM homeobox 3. This gene encodes a member a large protein family which carry the LIM domain, a unique cysteine-rich zinc-binding domain. The encoded protein is a transcription factor that is required for pituitary development and motor neuron specification. Mutations in this gene cause combined pituitary hormone deficiency 3. Alternative splicing results in multiple transcript variants. [provided by RefSeq, Dec 2010] (NCBI Entrez Gene Database, 8022)

Link: https://ncbi.nlm.nih.gov/gene/16871
Set type: transcription factor
Association: target gene-transcription factor associations predicted using known transcription factor binding site motifs
Measurement: association by computational motif search

Genes (2500):
SPIN2B, SYCP3, VN1R5, PRAMEF7, OR5P2, OR4C15, ZNF34, OR8K3, PRL, IFNA7, OR5B3, OR4A16, OR8G5, OR8H3, SSX4B, CLDN34, TAS2R14, ALYREF, DEFA6, RBMY1D, OR2AG2, OR5AC2, SLC22A9, OR5H15, MRGPRX1,
EIF1AY, OR7G2, SULT2A1, OR4B1, OR5T2, CWC22, NLRP4, SPOP, OR14C36, PSMA2, MRPL32, SLCO1A2, OR7E24, OR10AG1, PRSS2, AADACL4, STARD7, OR5D18, OR5M11, OR6C70, OR8D2, ENDOD1, KRTAP4-3, OR4C46, OR7A17,
SSR2, OR5AL1, KLRC1, PCDHB5, OR7D4, OR56B2, SIRPB1, OR5T3, KRTAP10-11, TAS2R10, LGALS3, CYP4F12, CYP3A5, RPL29, RAB4A-AS1, RINT1, OR4C11, OR4C16, OR5K4, CWF19L1, CYP4B1, OR5M3, GZMB, OR4K15, OR56B1,
POTEA, ITGB3, OR5W2, OR51F1, OR6C1, OR5M9, OR14A2, TAS2R13, THEMIS, OR10A3, PRR14, SERPINB3, TMEM120B, TTC23, PMEL, HAVCR1, C1QTNF1, LAMB3, OR5AN1, PCDHB4, OR4C12, OR9K2, CWF19L2, FAM117B, CLEC4M,
BACE1, OR5D3, OR4S2, MSH2, RAB18, TAAR8, OR2AJ1, OR11H7, CLEC2D, OR2T5, TARM1, OR4F17, TRIM5, SRP54, OR2AK2, OR8D1, OR52N2, GLO1, PAM16, ABCC9, LINC02610, SUSD6, OR10Q1, MRGPRD, SERPINB9,
CSTA, OR2A14, TRIM58, PSMD14, OR6C3, CPSF6, HSD3B1, CHIA, OR5L1, CBR4, SLC61A1, AFF4, BCKDK, ZNF429, ANXA10, OR5K3, PCDHA4, OR4C45, ZC3HC1, DEFB136, REG1B, OR11G2, LSM10, PP2D1, LRIG3,
MSANTD5, OR10W1, GP6, MNDA, LPA, OR5F1, OR10G9, TRIM10, DEFB110, BBS1, CD300LG, SHOC1, OR2Y1, ZNF845, CLEC4C, OR9I1, UNCX, MAGEB5, ENC1, FBXO4, EDN2, OR4X2, OR6C75, OR5M1, ADAM20,
DEFB116, RGS18, SNCA, OR5I1, CYLC1, OR6C76, PRR23B, OR7G1, BPNT1, IQGAP3, ATAD1, ARFGEF2, SCN2A, CD300LF, OR5D16, GBP6, SLC6A2, MMP27, MRPL16, OR8U3, VN1R4, LGI2, SPINK9, ALKBH1, OR4D10,
EVI2B, ATOH7, STEEP1, LRRC19, GNS, AGAP2, ENTPD4, OR8G3, OPALIN, TENM4, OR56A3, OR5K2, BCLAF3, H3Y2, OR1J1, GGT5, RMDN2, CLEC9A, LIPH, OR10D3, CD200R1, CEP78, PIGU, TMPRSS11F, LY6G5C,
SERPINB5, OR2F2, STK32A, OR8I2, PCDHGB2, GBA1, KRTAP4-5, PRSS27, OR2AP1, GIMAP4, SERPINA3, BCL11B, DHRS7C, CYB5A, APOBEC2, MS4A6A, CRISP3, DEFB113, LCN8, MCOLN1, ANGPTL3, CES2, CHCHD4, FOXJ3, OR56B4,
MGAM2, GRK2, OR51B6, RASGRF2, OR4F6, OR10H2, OR1B1, GHR, GTF2A2, RHOG, UGT2A1, AKR1B10, XRCC5, DNPH1, OR51F2, H4C15, OR5B21, YIF1B, SLFN12L, OR52N4, SERPINB6, RPL6, OR1N1, VPS72, OR9G9,
CFAP251, CDK8, NLRP9, OR8K5, CCL21, TNFRSF21, YIPF4, KRT28, NCKAP1L, STAP1, TBC1D1, OR12D3, CEP128, OR10H3, OR10G6, IDI1, PGAM4, NOX4, KLRB1, OR4L1, PCDHA9, FAM32A, AURKB, OR8U1, GABRG1,
SLC6A5, ZSCAN25, CHGA, CLINT1, MAPK14, AP4E1, NXT2, ZSCAN5B, OR4N5, TMEM128, DYNLRB1, NPR2, CES1, DDB2, KANSL1, DSPP, RAD21L1, RGS21, DRC8, OR5AR1, KRTAP13-3, SULF1, CCDC172, KCTD15, CCDC184,
CAPZA1, MMRN1, SLC26A8, SPCS3, SYNPO2, FBXW12, KERA, RNASE3, BOD1L2, C1QTNF9B, CFHR1, METTL2B, CELF1, FOXN3, TEX13D, CMTR2, SPINK8, ABCB5, L3MBTL4, AWAT2, PHF11, LIPI, GBP2, OR2W1, NEU4,
OR4F29, KLRK1, SELENON, SPATA17, AKR1E2, TSHB, GLIPR1L1, CMC4, TSPYL4, DKK1, DMD, TMPPE, GLB1, POLN, OR9Q2, FDCSP, MAGEC3, MAP2K5-DT, FAIM, KANK3, OR2H1, OR8J3, ASIC5, H2AL3, CHD9,
TUBA3C, OR2T7, VXN, IL21, CKAP2, ITM2C, GTF2H2C, ISCA1, LIPF, ALMS1, SMOX, PHF10, BRINP3, PCDHB16, USP2, TRIM6-TRIM34, NIPSNAP3A, PIK3C2G, TMEM213, RTL3, INPP4A, OR1J4, KCTD1, UBE2C, MAPRE2,
CP, ATP6V1H, KLK1, OR4A15, DDX27, ODAM, OR52A5, SNX2, CRISP1, FABP2, PPP1R2B, SPINK7, ABL2, ERMAP, SWAP70, NOL12, OR9G4, CDC5L, GAD1, OR6C74, OR5P3, CREBZF, MRPL41, TAX1BP1, SLC39A3,
SPAM1, SPINT4, PM20D1, GTPBP1, ROS1, PRSS57, HOXC6, OR6F1, OR52R1, ENAM, ZNF239, OR1S2, DSCAM, MC2R, S100A9, MLKL, CNGA1, OR52N5, CSN1S1, LNX1, OR5B12, AMTN, SLC25A38, OR13G1, VWA5A,
CDH19, LARP4, NBDY, SLC29A1, ERAP1, ZCWPW2, GLTPD2, ACTR8, SAMM50, ZNF780A, NUP43, TMEM45A, MPG, OR3A1, POLR1B, UQCRC1, SUCLG1, TMED2, GPATCH2, OR8B3, PLA1A, HAUS3, FBLN7, PZP, MPEG1,
FMR1NB, TPP2, IFI35, KLHDC8B, LOC112694756, OR51G1, RLIG1, TCERG1, CMTM6, METRN, OR2K2, OR11H4, MKRN2, TSLP, FOCAD, ARL13A, NDUFB11, CCDC73, CCDC107, OGT, OR5D14, TAS2R46, TMEM191B, ADAM10, PEPD,
OR2A4, DESI2, RBMS2, IBSP, PSMB2, TCL1B, OR2J2, SNRNP48, BMP5, DMTF1, MRPL13, ADH7, RBM27, KRT25, ATP6V1E1, SLITRK6, MOGS, POLK, OR4D5, CHRND, RSBN1, FPR2, FLT4, ZNF892, OR2A25,
NBAS, FAXDC2, OR8B12, PLSCR1, LENG8, OR51B4, TMEM70, METAP2, GPR183, MAD1L1, NUDT1, PXT1, LDLR, BRI3BP, SLC35F6, DHX29, MTREX, LIPT2, DDI2, TMEM35B, PLA2G4C, E2F2, EPGN, RNFT2, SPRING1,
AP4S1, SYTL5, CUL5, OR10G3, ADGRL1, ADD3, SERPINB2, HBS1L, VANGL2, RPS19BP1, RPAP2, COMMD3, RAD51AP2, DNAH7, TIMM9, VPREB1, SYSRN, SGO2, PCDHGA7, OR8A1, HMGCLL1, SEC16B, SFMBT2, GPR22, C5,
MSR1, OR10Z1, TMEM54, PLA2G1B, EVA1C, CAV3, NEUROD2, LYRM2, PHOX2B, PPP6R2, PHYHIPL, PCDHB3, PSME1, EVI2A, SERPINI2, KRT222, LUM, ENPP3, NUP160, ASB12, SERINC2, IRF2BP1, LARP7, CABYR, TLR4,
CATSPERE, SPATA31H1, GSDMC, NDE1, ZNF121, NPVF, ZFYVE27, MAGEB6, PCLAF, KISS1, CPA4, CCDC3, GOLT1A, MED6, PGGHG, RAB39B, TAF9, UBR3, OR13C3, OR4K2, RGS20, IPMK, CEP250, SLC25A53, MPC1L,
IL11RA, TRAPPC6A, POLR3E, RHBDF2, BLOC1S3, CTPS2, GMNC, CFAP126, PSMA7, PCDHA8, GET1, ZNF541, CCL23, TRIM26, ZNF212, OR4C6, KRTAP3-3, AADACL2, SPINK5, ARHGEF2, PMPCB, GINS3, AFM, CDHR1, OR4E1,
ANKH, CNOT10, FAM171B, KLB, MSTN, B3GALT2, MACC1, FUCA1, MRPL15, OTC, ANGEL2, CENPL, KLRD1, ACOT6, DARS2, LZTS1, FAM90A19, AGMO, NUP205, NEDD4, OR5J2, TGM7, CNRIP1, OR10A4, KCNN2,
OLFM4, NHLH2, ZSWIM8, OR2D2, IQCF1, TDRD12, COG8, GCG, NFKBIE, ZNF445, LRTM3, THOC2, JAGN1, TIMM10, OR2V2, THTPA, MAGEB18, UGT1A7, PKIG, DEFB107A, POLR1E, SCG2, ACE2, XBP1, PDSS1,
ARL11, GREM2, PSKH1, KCNE1, GJD4, CTNNB1, OGFRL1, OR6C65, C4BPA, UBXN4, ARL8B, ZRANB1, DPP8, EOMES, SLC25A31, DDX59, DSG4, IGSF6, OR4P4, HUWE1, MEIOSIN, ALAS2, TMEM260, PCDHGA11, OR10X1,
LCOR, GRXCR2, ZFP57, DRC9, ZNF775, OR6K2, G6PC1, OR2I1, DUSP28, DNAH8, MYBPC1, UBE2A, FABP9, OR2T1, CXCL10, RFPL4AL1, KLHL7, H2BC4, DYNC1I2, MRPS18A, ABCD4, STYX, CLVS1, NCOA3, EFCAB14,
KRTAP13-2, OR2W3, KPRP, ODAD3, CLEC1B, POLE2, SLC10A2, SUCLA2, TOP1, SLC22A6, EML6, CALN1, INTU, CCNB3, TFEB, SMIM31, MRPS6, ITGA10, MORC3, PTPRQ, SIPA1L2, NDUFA12, CHAF1A, TPST1, MRPL4,
PALLD, SND1, SLC38A1, POT1, MUC20, ACTL6B, RAD18, OR4A47, CHURC1, FRAT1, OR9Q1, XCL1, PLPP3, TEX47, ANAPC7, OLR1, ADRA1B, KCTD5, RDH16, FMO4, SLC9C2, C3AR1, SCN3A, KIF14, CD40LG,
ARPC1B, KDM4C, MSN, GLYAT, PPAN-P2RY11, MRPL1, SFPQ, NIF3L1, CLEC12A, MBNL1, THUMPD3, FAM50B, CUL1, SEMA3A, GNG5B, AGXT, DTYMK, YBEY, AADAC, RBMXL1, EYA3, SPINK14, OR13D1, PSMC3, ADAM9,
OR9A2, BPIFA1, ANKRD44, SPPL2A, BRMS1L, PCDHGC3, ADAM28, PRKCQ, MRPS33, CYP4F8, DPEP2NB, PCDHGB1, MPPED2, P2RY10, SREK1IP1, EVI5, TREML2, OPN5, ALDH3B2, TRIM43B, AQP4, CTR9, EME1, RHAG, SLC19A1,
SENP2, DNAI2, ASB4, FAM151B, ABCB1, ASTL, IPO7, APOL3, MYH15, MRPL35, RTTN, DCTN2, RPLP2, ANAPC15, SPART, SAXO5, CTAGE9, NOL10, UGT2A2, BCL2L15, UBAP1L, TMEM236, MS4A5, P2RY14, ABCA6,
JCHAIN, KRT33A, OR56A4, LPAR6, SLC39A10, FPR1, DTHD1, DCAF11, TPST2, FYN, OR5B2, IMPG1, ALKBH8, RXFP1, MED27, OR2A12, GNPTAB, DRAM1, TAS2R39, LURAP1L, MMP25, HIPK4, FSHB, ZNF329, TNK2,
TMEM225, C1QL2, LRRC10, ZNF25, MICA, ACACA, GSTZ1, TADA2A, MIOX, ERLEC1, SYNGR1, AVEN, RPL28, CD163, TRIM24, SPATS2L, KSR2, PCDHGA8, MATCAP2, FSCB, AGBL3, ADAR, KCNH8, MTFR2, ZNF804A,
CABLES1, PIGT, MPHOSPH8, IDI2, LPIN2, ASDURF, BUB1, OR6C2, MDC1, HSCB, TRAT1, OGN, EEF2K, ATAD2B, KIAA1614, SLC17A6, NSFL1C, EPHX4, PIGS, FANCI, IFNB1, C1S, RIPPLY2, GLMN, AP3B2,
EFCAB5, DHX32, MYO1E, COASY, SNRPD2, LIG4, ABHD13, DHX16, IL17D, RNF7, MAP9, ASH2L, TESK2, TTLL1, DEPDC1B, SGK1, SLC48A1, EXOC1, CPNE8, KTI12, ADGRL3, PTGS1, LINC02560, SIAH3, MARCKS,
WDR38, PCDHGA5, H2BC13, DNA2, TAF1B, TMPRSS11A, COPS8, ATAT1, PAPPA, GPR75-ASB3, GPR75, GTF2E2, OR8B8, PCDHA13, NEMF, NUP210L, SLC25A46, ADGRG4, SCN4A, FYTTD1, MRE11, RUBCN, ARTN, KCTD18, XIRP2,
HMMR, PTGS2, FAM171A1, SLC9A4, DAW1, SCFD1, DYTN, KCNJ13, PLXDC2, KLF17, ATP2B4, SLC35A2, CPLANE2, SNAPC1, OR2A1, BRCC3, CHURC1-FNTB, BCO2, FBXO17, OR14J1, FBXO34, SLC24A4, NFAT5, ACOT4, DSG1,
LHPP, RAB6A, KATNAL1, TIMM17A, OR6K3, IL6ST-DT, BRD3, SLC39A12, SLC28A2, UNG, PRPF40B, KXD1, SDF2, HEXA, RASA4B, HSPA9, FKBP8, CRISPLD1, PCDHA10, COL1A2, SERPINB12, DEFB124, DPEP2, ZDHHC18, AOAH,
TYMS, PRKCSH, RPF1, IL18RAP, IFRD1, CASP12, ADORA3, TMIGD3, XIAP, EPS8, MYEF2, PSMC1, RCBTB2, PTPRR, FAM204A, NEDD1, VAMP4, SFSWAP, ACBD5, SYTL2, VDR, SLC6A19, FAR2, KCNAB1, RAD17,
RADX, CXCR5, URM1, PSMA6, OR2L8, B3GLCT, ODAD2, SERTM2, LGALS12, CT45A10, ACSM4, EIF3F, LANCL2, SLCO6A1, OVCH2, OAS1, TRIM31, MGAT4C, TROAP, TMEM69, TTI2, DDX1, MUSK, PCDHB2, TCEAL6,
TFPI2, M1AP, TLR8, SMIM26, SH2D1B, NUF2, EIF3K, MMP12, AHSP, ACAD9, NFU1, SMPDL3A, PIK3CG, CFAP52, ZFHX4, ZNF180, TAS2R4, TMEM116, STRIT1, TBC1D19, BRS3, DGAT2L6, OPRM1, LOC107987479, B2M,
OR51V1, UFC1, MFAP1, CASP9, OR5C1, TLR6, KHDC1L, SF3B5, SPATA9, MRPS10, TCEA1, MMP1, CTNND1, NLRP5, SHCBP1, SEC23B, UGT1A6, ZCCHC13, SMIM44, IFT81, MRPS15, OR13A1, OR51Q1, TRDN, KAT8,
ERRFI1, CCR3, ASZ1, BLTP1, H2AB2, PDHX, ACSM2B, PRDX5, AMELX, USP13, IMPA1, BCKDHB, CLDN10, FLRT2, ZNF426, SLC52A3, MGRN1, KLKB1, PTP4A1, SNRNP35, DARS1, SERPINA2, TUSC3, CUBN, MALSU1,
ZBTB17, OR6K6, SFT2D1, GBP4, ABI2, SOSTDC1, COPS3, TACO1, PCDHA5, ABRAXAS2, ARL9, SLC31A2, TEX19, VPS39, TRNT1, F8A1, CDCA8, DGKB, MTLN, ITGAX, IGIP, KLHL6, PRR27, TMEM71, NME6,
BCL2A1, APBA3, MRPL54, PIGK, SERPINA1, PHOSPHO2, PSMA5, NKX3-1, CFAP210, CLRN2, RDH12, CPXCR1, GPR85, PELI2, MEGF10, SNN, ZBTB7A, SALL2, STRC, POU3F4, ATP5MGL, TCP1, SLC60A2, KIF20B, BMX,
SERPINB13, GJE1, SLC22A8, FMO3, JMJD1C, MCM3, CDC25A, ZBBX, ZKSCAN1, KAT2B, CSMD3, GSC, NEDD9, PLXNA2, SULT1B1, SECISBP2L, MFSD12, MED19, MBD3L5, CHIC1, LIPM, IL36RN, HOOK2, SIGLECL1, ATP6AP2,
PFKM, ERP27, SLC4A10, TDO2, KRTAP4-12, GDAP1, ANKRD40, TFEC, FEZF2, SLC28A1, COPA, CD36, RPS27L, NDUFAF1, SPATA31F1, NRSN1, NEB, GALNT5, XYLB, HBE1, FAM170A, GLIPR1, ICA1L, NT5M, EFEMP2,
GNRH1, OR10C1, HMGCS1, ITIH2, C1D, GGCX, FBXW10, CCDC125, TAAR5, MRPS31, OTUB2, SARAF, CNTN3, GBP5, MAT1A, PCDH10, ADAM21, CABIN1, SLC16A4, ZRANB2, IAPP, BHLHE41, SATB2, IRAG2, RNF17,
PCDHA3, XRN1, CLCC1, METTL9, SERPINB7, HLA-DOB, POLR3B, PCYT1B, WFDC11, GPN1, RPL5, IL17F, ADCY10, VWF, TRIM52, TRAPPC13, MRPL40, TSEN15, SHLD3, RSL1D1, PCDHGB5, ADGRF5, SP8, CRYGC, ADAT3,
ZNF233, RWDD3, ZNF724, CCN6, ZNF83, TM9SF4, ZKSCAN5, VAPB, ASCL4, DHRS9, RACGAP1, TMIGD1, MALRD1, DOP1A, RASL11A, MANBAL, HSBP1L1, TES, HORMAD2, FGFBP1, CHRNA5, MIA3, ELMO2, TPBG, PLIN4,
AP1G1, CYP4F2, IL22, GNB5, CCDC33, SEPTIN14, ZNF652, GOLPH3L, PMP2, HMOX2, CCDC169, PGAP1, VPS41, H2AP, LSM5, GP2, ZNF569, SMARCAD1, KIAA0586, TTC29, OR6X1, COPB1, MINDY4B, TOP3B, NFIB,
TEX28, RHBDD1, CTAG1B, GAL3ST3, DOHH, TMEM52, ABHD5, CXCL3, TREM2, RBM11, UTP23, ST20-MTHFS, IHO1, QPCT, ALOXE3, SCML2, SULT1C4, TMEM217, AP1B1, ARHGAP9, RPTN, IMMP2L, PROSER3, PLET1, IL1RAP,
NCAM1, PXDN, CACNA1E, OCEL1, CUL2, HSPB6, GPM6A, TRAPPC3L, ANP32A, SCD, SELENBP1, DPY30, OR5AS1, AMBN, SUB1, MTMR6, MYH8, RMI2, F13B, LY9, PRIM2, PICK1, DIPK1C, SLC17A4, TPD52L2,
C8A, ZC3H6, GABRR3, MAP3K19, RARB, GLOD4, SMG5, ANXA9, MELK, FAM9B, TMEM79, NAA15, MRM3, ELAPOR2, ITGAL, CPVL, ST6GAL2, CTNNBIP1, OR5AP2, PPP1R3A, SPTSSB, IFT80, COA6, PPIL1, RNF212,
SRSF1, TELO2, POU2F3, PCDHAC2, PTDSS2, LCE5A, SFI1, GATAD2B, UCHL3, WDR20, ACADL, TCEAL7, TTLL9, ARHGEF16, FETUB, PTP4A2, RNF113A, SHROOM1, OR2T6, NAT8, RPGRIP1, RNASEH2B, PRMT2, LUC7L, FATE1,
OR4D11, CDK18, OLIG3, KRT24, OR52H1, MAGEB16, FNBP4, TMPRSS11D, HIF1AN, HCFC2, SLC7A13, CAVIN4, DNAI3, DRC2, CGRRF1, OR7G3, TBC1D20, FUNDC2, USH2A, TMEM167A, SLC16A7, THOC1, MMD2, KIFAP3, DNAAF10,
PCDHA11, HNRNPC, FAM222B, DNAH12, B4GAT1, PDGFD, M6PR, SLC43A1, WNT8A, UBE2V2, TFB1M, DCUN1D1, TM4SF19, ZNF384, MRPS18B, ZNF382, C1RL, VAC14, DDX54, TMEM63C, RITA1, PNISR, PPP1R10, CCNB1IP1, ACTL6A,
FOXC2, EGR1, CCNDBP1, CCDC57, CERCAM, ZNF536, MTRR, TMEM81, AKT2, OR4F15, UBAP1, S1PR1, ADGRB3, MRPS35, FASTKD3, RSPH4A, ZNF226, CAPN9, PLAC8, TBC1D9B, DNAJC10, DUSP21, EPYC, LRRC3B, AGBL4,
TEX36, PSTPIP2, FBXL4, TTPAL, MTAP, PSMC6, ATP11C, PIGB, CCR9, ADGRG7, PLPPR2, DDI1, N4BP2L2, RMDN1, AP3M2, FUT8, KIAA0319, OASL, RUNX2, CPAMD8, JADE1, BORCS7, LARS1, ART5, SAMSN1,
DCTN4, RPGRIP1L, OMD, GPRC5D, KDM5D, INS, PI15, OR13H1, NKAP, CYLC2, DTWD1, ZNF474, ELANE, FAM227B, MAP4K1, INTS3, MPZ, POC5, RBM19, PTPRU, MTMR2, XKRX, PAPOLA, MYO5C, ITGAD,
PDXP, EIF4EBP3, SMIM18, TEFM, DNAJC17, ZFYVE19, GRM5, SGCZ, IL17RD, CPNE4, CNNM1, SYT4, HNMT, PRR32, GRIN3B, RPL37A, TMEM86B, COX16, ARL17B, TCHH, ZNF174, ARF4, OR2L13, FPGT-TNNI3K, FYB1,
VPS13C, SULT1E1, MCTS1, CPB2, OLFM3, MSRB2, PABPC3, GSTK1, ATP5F1A, SCHIP1, PCDH20, NCR1, RPRML, FCRL1, SAMD3, ANKS4B, NRIP2, STAMBPL1, MRPS21, SLC34A2, SLC25A26, HMG20A, DIRAS2, RRAGB, RDX,
PFN4, DCN, COPS2, PRSS58, DCBLD2, SERPINA12, FSIP2, EIF4A2, RASAL3, SERPINA7, PHETA1, CD28, ACCSL, FBXL2, SOX6, ENPP6, TRIM69, IARS1, LHX9, RBFA, AARS2, CACNA1D, PI16, NEK1, RBBP8,
ZBTB12, ERI2, HAPLN1, COG3, MELTF, REXO5, CCDC178, LY96, LEO1, ZNF317, PIF1, OTOR, CBLIF, DRC11L, EFCAB10, FBXO47, GPA33, ADCYAP1, TUBG2, FBXW8, HENMT1, CCM2L, AKAP10, SLC25A14, OR6C6,
POLR1F, IL33R, CYP2A7, ZNHIT2, PCDHGA12, ASB11, H3C13, NICN1, ANKRD37, MAGEA10, CMTR1, SPINK13, OR4K1, APCS, ERI3, NUCKS1, COX7B2, CDH18, ARHGAP28, PDCL2, AGBL2, SETD6, APOBEC1, TMEM106C, BOK,
CIMIP1, PCM1, TWF1, LY6S, ACTR5, RNF43, TP53RK, CLDN16, TNFRSF14, GZMK, SQOR, ZNF606, IFNK, RPLP1, CHAMP1, AASS, SCEL, RNPC3, CASP1, DIS3, DNAH14, GPR171, PIBF1, SPAG16, TXK,
TLR7, MED23, ING3, SYN2, TOR1B, SERGEF, SEPTIN11, BTLA, HEY1, CLEC16A, ANKLE1, DOT1L, TMX2, SAMD9L, CCNT1, SPMIP11, SPDYE21, AKAP17A, BDP1, LRRC47, PMEPA1, PSMD11, PMCH, HAVCR2, IFNE,
NMS, RPAP1, HSPA12B, MYH7B, COX7A2L, CLRN1, BMS1, CLHC1, ZNF354C, RPL36, NEU3, SMU1, EMC2, MPPE1, FBXW2, NUDT7, SLC26A3, DERL1, SYT16, TRAPPC6B, PIH1D1, SLC13A1, CHAC2, PRTG, PNMA8A,
KRTAP5-11, TAF5, KIAA0408, TMT1A, PRKAB1, ATP13A4, MEST, TPH1, SDR9C7, SKIDA1, MFF, RBBP9, PCDHB12, PSME4, RFXANK, TMEM62, CDKAL1, FGL1, UGT2A3, RIOK2, OR52E4, UFL1, RCAN2, SRARP, TDG,
ANKRD49, ASPA, ZNF778, GPX1, MYO5B, FBXO46, AKR1B1, THNSL1, RP9, NQO2, NKX2-5, ENKUR, RNASET2, GNG12, DEFB121, MTFMT, USP44, SLC17A3, EMB, KBTBD4, HSPE1, LYPLA1, BACE2, SLC35G1, NDUFS3,
OR1N2, PCDHAC1, FBN1, DBR1, ATF6B, FGB, TTYH2, PBXIP1, SLC4A9, RBBP6, FER1L5, S100G, TP63, DCTN3, JAM2, ADGB, NPHP1, MAGIX, ZPR1, COMMD5, BUB3, LARP6, LRGUK, FOXK1, METAP1,
SMPX, TP53, OR2B11, RGL4, EPPIN, MBL2, PROM1, RIMKLA, YY1AP1, CPA2, SUPT16H, GPR18, ANKRD31, TAS2R41, IQCB1, RAB4A, RPF2, TINAG, SYT12, ABCC12, UCMA, GGA3, TEX29, ADCY8, DEFB135,
MRPS7, CD24, ZFHX2, OR10J5, ECD, IGFN1, SPINK1, TIMM22, BBS4, RPL27, FAM149B1, PRUNE1, CALHM5, PLD3, MAB21L1, TMED9, LRRC49, MBOAT4, TMEM87B, GADD45GIP1, DR1, GINM1, SLC39A1, FLII, GFAP,
TM4SF4, FOXL1, OR52E5, SLC2A7, SPCS2, SMIM45, COX5A, SMIM15, KDM2B, HTR1A, SERPINB10, OR13J1, COIL, SUFU, LRRC63, METTL22, KCNJ8, KRTAP27-1, GJA5, MTCL3, PIK3C3, LAMTOR5, UNC93A, MPLKIP, TBC1D23,
RNASE6, FGFR1, HAUS5, SLC25A43, TNFSF14, ZFP3, SLC1A3, OR51E2, HSD17B3, SLC14A2, ZKSCAN8, ARFGEF3, ARMCX1, EYA1, KIF2A, SLCO1B1, FOSL2, MEDAG, PI4K2A, EID2, CADM1, AHCYL2, POLR1G, RDM1, ZNF510,
AEBP2, RAD51B, KCNK2, NANS, LY6G5B, IL34, ZNF711, MTTP, TLR1, PROZ, CATSPERB, PANK3, MIURF, LRRC27, NFYC, HOXA9, PARD3, PKD1, A3GALT2, ERMN, RBSN, R3HCC1L, ANXA7, NAPG, MYCT1,
PCDHB1, NDST4, ARAP2, MLH3, MEP1B, ACP3, OR9H1, CTSO, CRNKL1, RETN, WDR48, THADA, ENDOG, TBCA, SCIN, DBNL, MYRFL, TACC1, EML1, ANKRD22, KLHL32, TOPBP1, CCR5, OR52E6, ITGA6,
CRADD, MKNK1, CASP8AP2, PBK, GLOD5, PLSCR5, ACKR4, ZPLD1, TAS2R42, PCBD2, ZNF791, CYP2F1, DLC1, SERBP1, GARRE1, CCDC188, SPATA13, ERCC6, EMILIN1, HCFC1R1, CD59, DNAJC18, BRDT, HS3ST1, RPL35A,
WARS2, ICOS, PCGF1, CPB1, BAAT, FABP5, MED28, DYNLT2B, MYLK4, RPL3, HOOK1, KLRG1, NODAL, KIAA1958, EID2B, PRSS53, ARL14EP, GLT6D1, OR6B1, SPAG6, GEN1, CEP57, NME5, EPC2, CABS1,
ZNF850, SYCP2, CUL9, LRR1, SMC6, CMKLR1, MYH1, OR6N2, TMEM94, CFAP206, H2AC4, ITGA4, SLC25A32, AIF1, LYZ, GSTA5, TMEM207, METTL24, KLHL24, SLC25A42, OR10V1, EQTN, CHORDC1, KLHL36, REP15,
OR5M8, VEGFD, OSGEPL1, RNF122, SLTM, CSF3R, SNX16, CNDP1, TUSC2, SNRNP27, PECAM1, PLEKHB2, PJA1, ADAMTS9, MEI4, PCDHA1, TMCO6, SUPT3H, PAFAH2, SEC62, PALM2AKAP2, OXGR1, CNBD1, SIL1, RBM8A,
AREG, ZNF266, RAD52, CYP7A1, CDR2, LRRC66, CR1, ORAI2, TCHHL1, HEXIM2, FAM156A, SLC15A5, SEZ6, RFT1, CTBS, PPP1R42, TMEM41B, GC, QTRT2, NTAQ1, CCDC32, ACOD1, PPP4R3C, INTS10, NOP2,
SPAG11A, OXNAD1, TTF1, VPS36, SMC4, ITIH4, RPEL1, HEPH, LMAN1, PARP2, ZNF638, PPM1A, SLC1A7, YIPF6, RRS1, SMIM30, CTSE, CHCHD2, CHCHD5, CCDC181, ERCC5, UBL5, GABRG2, OR10G2, ERCC6L,
PLS1, SNX4, MEF2C, RAP2B, RPL22L1, SAT2, CNOT6, RAB30, DDC, MARS1, CHCT1, ARMH2, SPATA16, EPHA3, CNGB3, TIGD2, MANSC1, TAF7, FGF10, DENR, XPO6, SPATA6L, GAP43, ZFAND3, PLEKHM1,
TTLL4, PNRC1, EIF4G1, PHKG1, KPTN, CELA3A, ESR1, MYOC, CCDC192, TSNAX-DT, EPCIP, BEX4, HOXA2, UBALD2, IL18, CLK4, LPAR4, USP32, DPPA3, SLC25A20, LRRC2, PACS2, ARHGEF33, FAM220A, PDE4D,
MT3, DYNLT5, SMIM10L3, HAGH, GP5, APPL2, TRAM1L1, ZNF397, ABCC1, DEFB105B, RASSF4, MCPH1, MDH1B, OR51T1, STX8, CACNB3, TNFRSF4, ARSA, CCZ1B, CRISP2, CPNE2, HMGCL, NANOS2, SUPT6H, WSCD2,
SRPK2, YPEL1, RAB3GAP1, INSL6, UBXN11, EBPL, ZNF146, MTRF1, RUFY1, SLC5A3, SAR1B, MED9, TNFSF4, SEC24A, HAUS4, HAUS1, SEPSECS, OR52W1, HP1BP3, OR10A2, ZCCHC9, CHODL, LRP10, HBQ1, CLDN20,
ITPR3, GPX3, KNL1, PHB1, CCN5, SPATA46, RGS1, FXR1, ZNF750, SNCAIP, MAPK1IP1L, PCDHGA3, TBC1D12, WDR76, GRIP2, HYOU1, OTX2, ETV3, GIMD1, KATNA1, NPRL3, SPINK2, SNRPN, MTMR7, PNPLA3,
NCAPD2, DPP6, TMEM252, CALB1, KIF3C, FAM174B, AK2, CCNC, CEACAM21, OTOL1, CFLAR, AURKAIP1, NME9, SEC23A, ALDH4A1, ZCCHC2, NDUFS7, AGK, ARPC5, IL7R, CSTF2T, PDPK1, TMPRSS5, DLGAP1, IFT88,
SERPINB8, HOXA4, TAGAP, DLX6, GPN3, SARNP, STARD5, FLG2, TRPM6, KCTD4, TMC3, IVD, KNSTRN, MTERF2, SMARCAL1, IFIT3, SNX21, NRF1, PPP1CB, PMP22, OR52K2, BANP, CERT1, POC1A, SLC6A20,
PRDM5, DNPEP, VWA8, CDH12, SCML4, TBPL2, CEACAM18, CLCA4, PRSS21, COPZ1, OR52B2, COX15, TUB, MED11, GJB1, ZDHHC1, CUTC, PTPRE, COL13A1, PCDHGA9, CGAS, RTRAF, ZNF475, XRCC2, MLYCD,
KATNBL1, SMIM17, FBXO43, MS4A2, CDH10, LAPTM4A, BRD8, IL13RA2, TMEM53, ZNF385B, TECRL, CHRM2, TGM5, FAF2, FAM161B, COQ6, KIF20A, TNFSF15, FTO, DCBLD1, PNPT1, SRL, SACS, PAK1IP1, CCDC42,
TMEM106A, FKBP5, TUBGCP5, TNFRSF11B, TWNK, H1-1, WAPL, DMAC2, CFAP20DC, ARMH1, RFX8, FUZ, WDR27, ZFP30, IQCJ, PPARGC1A, SACK1D, GTF2IRD2B, TMEM212, EIF4A3, ID1, DDX3Y, TTR, SDCBP2, RGMA,
UBXN2B, SGF29, CYFIP1, BCL6, EPG5, ANP32B, PRR9, ARG2, BPIFB3, IFI44, PRP4K, ANGPTL1, PPP5C, RNASE9, MPP4, FBXL13, GALR2, COQ2, S100A2, TMEM214, GNAT3, GUCY2F, DNTTIP2, WT1, CEP295,
TANGO6, FER1L6, HAO2, TLCD4, CCR5AS, RNLS, STON2, ITGBL1, SEC31A, UQCRB, DDX56, GPR174, SLIT2, UXT, MYO1H, PHEX, FSD2, DUSP19, OR51A7, WEE2, NUP35, STX19, JHY, FBXO10, OR2C1,
CKMT2, CDK2AP1, VSNL1, COPS6, MS4A7, HSD17B4, SCRN2, PDCL3, TTC32, ORMDL2, OR52J3, PLK4, F9, OR10AD1, SLC25A19, PARS2, SDR16C5, ANO3, PHIP, CD247, HTR2B, ANGPTL7, MYOG, FAM241A, DNAI7
